Organism: Mus musculus (genes given as human orthologs)
Source: Harmonizome dataset MPO Gene-Phenotype Associations
Set type: phenotype
Association: gene-phenotype associations from phenotyping studies of knockout mice
Measurement: association by various assays depending on phenotype

Genes (409):
MSH4, PUM2, SP4, ELOVL2, NOS3, PEX7, GTF2I, XPA, CIB1, MEIOB, KATNB1, ASPM, FSHR, NR2C2, SLC4A2, SYCE2, OSR1, KIF18A, SNORD50B, MAP3K4, AR, ADIPOR2, OVOL1, PIWIL1, PHF13,
BMP4, SBF1, FYN, PSIP1, YBX2, SYCP2, HPRT1, CLPP, MORC1, DND1, UBE2B, NPR2, APC, AHR, ATM, HTR1B, PUM1, RAD21L1, GDF9, DEDD, CPEB1, TDRD6, SOX3, PLEKHA1, SYCE1,
CENPB, EBF2, RNF8, FGF9, PTGS2, TET1, HSP90AA1, EMX2, EGR4, RAD18, CRISP1, FANCG, NCOA2, BCL2L1, EPB41L2, CDK2, AGPS, MCPH1, LMNA, LAMA2, ZFP42, DDX25, BGLAP, GNRHR, WT1,
MDC1, OCA2, BCO2, TDRD7, PAX8, BMAL1, PRDM1, GADD45G, EHD4, CGA, ZNF274, SUN1, SLC19A2, ASZ1, PEPD, NR0B1, M1AP, HOXA11, PTH2, GATA4, PTTG1, PTP4A2, NEK1, ARX, PDPK1,
PPM1D, NOBOX, RLN1, CYP26B1, TP63, SLC26A4, DYNLT2, SOX2, HMGA2, HELQ, PPP1CC, ALMS1, PRDX4, SGPL1, GAL, RDH10, SOD1, GBA2, SLX4, STX2, LOC101929327, LMTK2, PORCN, SMAD1, CCNE2,
PICK1, REC8, ZP3, RXFP1, HFM1, VRK1, MEI4, ROR2, SYCP3, TEX12, STRBP, GALP, CBX3, IP6K1, ETV5, CNOT7, FANCA, DAZ2, DMRTC2, PTDSS2, DNAJA1, WWOX, TNF, FANCD2, BRCA1,
ADRA1B, KIT, CFTR, EGR1, FIGLA, FUS, DMC1, EXO1, MAP2, NPEPPS, PROKR2, USP1, TDRD9, GNPAT, PAPOLB, NDC1, MAEL, DRD2, STUB1, RAD23B, PIN1, MAD2L2, PANK2, TDRKH, FZD1,
HSD17B4, HORMAD2, TKT, SAFB, UBE3A, POLG, GNRH1, UBR2, ZGLP1, KITLG, ACVR2A, KISS1R, PATZ1, SOHLH1, FNDC3A, MCM8, FOXN1, ALKBH1, SRY, MNS1, CADM1, POSTN, HDAC2, CSF2, DNMT3L,
NCOA1, RABL2A, ATN1, HIP1, CBX2, NKD1, SPINK2, CKS2, ARID5B, BRCA2, CAMK4, MLH3, PLK4, INSL6, GTF2A1, RANBP9, TBPL2, ZNF384, FOXL2, MAP7, PAFAH1B1, KLHL10, IRS2, FKBP6, TMF1,
GOLGA3, LHX3, TDRD5, TCF21, VPS54, NANOS2, SH2B1, NR0B2, FOXC1, SEPTIN12, NHLH2, AKAP9, PCSK1, TEX15, GPRC6A, NOS1, SPO11, BAX, ESR1, EIF2S2, SMC1B, WDR48, TEX14, TASP1, TRIP13,
RAD51C, DHH, SIAH1, SLC12A2, VGF, TPST2, TAF7L, OTX1, MSH5, LIPE, BOLL, DHCR24, PIWIL2, SIRT1, HORMAD1, LHB, CYP27B1, FOXP3, JMJD1C, RXFP2, WNT4, LIN28A, FSHB, MEI1, SOX8,
INSL3, ENO4, NANOS3, ING2, AFF4, UTP14C, BMP8B, MARK2, UBB, PEG3, DMRT1, CCND2, CYP11A1, NPHP1, NR5A1, PSAP, NPPC, CDKN2A, AGO4, GHR, SLC25A31, ZNF148, PROP1, ATAT1, LHX9,
LHX1, CCDC169-SOHLH2, HMGA1, TERT, BCL2L2, LFNG, EIF4G3, FHL5, ARL4A, SNRPE, NPC1, CHTF18, HSPA2, CDKN2D, CDKN2C, SGO2, FANCL, HMOX1, TINF2, CLCN2, SPMAP2, CTCFL, TGFB2, TDRD1, MYBL1,
KISS1, LRAT, ATR, GGT1, RNF168, MAN2A2, TIAL1, SNAI2, SPATA22, BUB1, TBC1D20, CLDN11, PFDN5, TP53, GTSF1, DPY19L2, NXF2, EHD1, E2F1, GAL3ST1, STC2, CUL4A, ZC3HC1, DDX4, CCNA1,
MST1R, KL, LHCGR, ZBTB16, H2AX, KATNAL1, SH2D3C, PAFAH1B2, TAF4B, MIDN, CYP19A1, INHBA, RNF17, LIPC, SOX9, PRDM9, SIX5, CTSV, DAZAP1, TERC, MCM9, HSPA4, KDM3A, LEP, CDK4,
SPAG16, MOV10L1, PLD6, FXR1, JAM3, ALKBH5, AGTPBP1, TBPL1, YBX3, PSMC3IP, FANCM, LIMK2, SNORD50A, SULT1E1, HOXA10, EWSR1, CREM, PARL, CNBD2, GJA1, OTX2, FANCC, PTPN6, NKX2-1, FADS2,
PCYT1B, HSF2, SYCE3, SYCP1, MLH1, ACOX1, CCNB1IP1, PIWIL4, PMS2

Gene set: abnormal primary sex determination
aberrant gonadal development resulting in either abnormal or absent gonads or the development of gonads inconsistent with the chromosomal sex (Mammalian Phenotype Ontology, MP_0002211)
Link: http://www.informatics.jax.org/searches/Phat.cgi?id=MP:0002211
